Organism: Homo sapiens
Source: DisGeNET, all sources
Class: Disease or Syndrome

Score 0.3 or more (2):
MYO5B, STX3

Score 0.1 to 0.3 (1):
- SNHG22 (small nucleolar RNA host gene 22)

Score below 0.1, mostly text-mined (16):
- RAB11A (RAB11A, member RAS oncogene family)
- RAB8A (RAB8A, member RAS oncogene family)
- ACTB (actin beta)
- AQP7 (aquaporin 7)
- CDC42 (cell division cycle 42)
- CFTR (CF transmembrane conductance regulator)
- SLC26A3 (solute carrier family 26 member 3)
- PDK1 (pyruvate dehydrogenase kinase 1)
- SLC9A3 (solute carrier family 9 member A3)
- STXBP2 (syntaxin binding protein 2)
- EZR (ezrin)
- VWF (von Willebrand factor)
- ABCB11 (ATP binding cassette subfamily B member 11)
- FHL5 (four and a half LIM domains 5)
- IMMT (inner membrane mitochondrial protein)
- AICDA (activation induced cytidine deaminase)

Disease: Microvillus inclusion disease
UMLS: C0341306
